Organism: Nakaseomyces glabratus CBS 138
Source: Gene Ontology annotations
Aspect: biological process
Evidence codes: IEA electronic annotation

Genes annotated directly (1):
- CAGL0G02805g: acts upstream of or within, IEA

Further genes annotated to more specific terms (133):
- APL2 (Apl2p)
- APS1 (Aps1p)
- CAGL0A00781g
- CAGL0A01848g
- CAGL0A02629g
- CAGL0A02926g
- CAGL0A03718g
- CAGL0A04191g
- CAGL0B02189g
- CAGL0B03245g
- CAGL0C00473g
- CAGL0C00517g
- CAGL0C01353g
- CAGL0C02453g
- CAGL0C04719g
- CAGL0C05203g
- CAGL0D00704g
- CAGL0D00924g
- CAGL0D01078g
- CAGL0D01914g
- CAGL0D03388g
- CAGL0D03938g
- CAGL0D04246g
- CAGL0E01265g
- CAGL0E04422g
- CAGL0E05720g
- CAGL0E05896g
- CAGL0E06160g
- CAGL0E06226g
- CAGL0F00671g
- CAGL0F01111g
- CAGL0F04389g
- CAGL0F04455g
- CAGL0F04653g
- CAGL0F07051g
- CAGL0F08393g
- CAGL0G01144g
- CAGL0G01430g
- CAGL0G03443g
- CAGL0G04103g
- CAGL0G04807g
- CAGL0G07579g
- CAGL0G08063g
- CAGL0G08932g
- CAGL0G09174g
- CAGL0G09911g
- CAGL0H00242g
- CAGL0H01265g
- CAGL0H01859g
- CAGL0H03927g
- CAGL0H04961g
- CAGL0H05181g
- CAGL0H05731g
- CAGL0H07777g
- CAGL0H07821g
- CAGL0H07909g
- CAGL0H08932g
- CAGL0H09438g
- CAGL0I01782g
- CAGL0I03102g
- CAGL0I03718g
- CAGL0I05098g
- CAGL0I05720g
- CAGL0I06072g
- CAGL0I06402g
- CAGL0I07029g
- CAGL0I07271g
- CAGL0I08569g
- CAGL0I08833g
- CAGL0I09064g
- CAGL0I09218g
- CAGL0J04488g
- CAGL0J04994g
- CAGL0J06776g
- CAGL0J08118g
- CAGL0J08206g
- CAGL0J08998g
- CAGL0J11440g
- CAGL0K00539g
- CAGL0K01067g
- CAGL0K02761g
- CAGL0K03223g
- CAGL0K05225g
- CAGL0K06501g
- CAGL0K08954g
- CAGL0K09592g
- CAGL0K10076g
- CAGL0K11088g
- CAGL0L00561g
- CAGL0L02145g
- CAGL0L04356g
- CAGL0L04444g
- CAGL0L09020g
- CAGL0L10472g
- CAGL0L10604g
- CAGL0L12694g
- CAGL0M00506g
- CAGL0M01496g
- CAGL0M02189g
- CAGL0M03531g
- CAGL0M04565g
- CAGL0M05027g
- CAGL0M07898g
- CAGL0M11104g
- CAGL0M11473g
- CAGL0M13255g
- CBF1 (Cbf1p)
- CBK1 (serine/threonine protein kinase CBK1)
- DID4 (ESCRT-III subunit protein DID4)
- GDI1 (Gdi1p)
- PEP12 (SNAP receptor PEP12)
- PEX1 (AAA family ATPase peroxin 1)
- PEX10 (ubiquitin-protein ligase peroxin 10)
- PEX12 (ubiquitin-protein ligase peroxin 12)
- PEX14 (Pex14p)
- PEX15 (Pex15p)
- PEX19 (Pex19p)
- PEX2 (ubiquitin-protein ligase peroxin 2)
- PEX22 (ubiquitin-protein transferase activating protein PEX22)
- PEX25
- PEX3 (Pex3p)
- PEX4 (E2 ubiquitin-protein ligase peroxin 4)
- PEX5 (Pex5p)
- PEX5B (tetratricopeptide repeat protein)
- PEX6 (AAA family ATPase peroxin 6)
- PEX7 (Pex7p)
- RAS1 (Ras family GTPase RAS1)
- RSP5 (NEDD4 family E3 ubiquitin-protein ligase)
- SNF7 (ESCRT-III subunit protein SNF7)
- VPS15 (ubiquitin-binding serine/threonine protein kinase VPS15)
- VPS24 (ESCRT-III subunit protein VPS24)
- VPS27 (ESCRT-0 subunit protein VPS27)
- VPS34 (phosphatidylinositol 3-kinase VPS34)

GO term: intracellular protein localization
Any process in which a protein is transported to, or maintained in, a specific location.
Identifier: GO:0008104
Synonyms: cellular protein localisation; cellular protein localization; protein localisation
Parent terms: is a macromolecule localization
Child terms with annotated genes: intracellular protein transport (103); protein transport (113); protein import into peroxisome matrix, docking (2); protein localization to organelle (53); maintenance of protein location (4); protein insertion into membrane (2); protein localization to membrane (8); protein localization to cell division site (1); protein localization to cell tip (3); protein localization to cell periphery (11)
